microRNA set: mesoderm migration involved in gastrulation (GO:0007509)
Species: Mus musculus
Database: miEAA, GO Annotations indirect mature

microRNAs (6):
mmu-let-7b-5p mmu-miR-741-3p mmu-miR-129-5p mmu-miR-1892 mmu-miR-1b-3p mmu-miR-17-5p
